Set: dietinduced
Species: Homo sapiens
Database: Harmonizome dataset GeneRIF Biological Term Annotations
Set type: biological term
Association: gene-biological term associations from literature-supported statements describing functions of genes
Measurement: association by literature curation

Genes (25):
ACSL5, GPBAR1, GHRL, NFE2L2, TNF, NPC1L1, UCP2, AKR1C3, CETP, GPR119, MGAT2, IL10, PRKAA1, LEP, FGF21, CRP, SLC15A1, PRKAB1, ITGAX, RBP4, UCP3, INS, ADRA2A, ADRB2, PLTP
